Transcription factor: TBX3 (T-box transcription factor 3)
Species: Homo sapiens
Database: ChEA3 tissue library, adipose
Content: genes co-expressed with the factor in samples of this tissue

Co-expressed genes (300):
RIN1 HS3ST3A1 GPRIN1 CLIP2 FERMT1 HMGA2 SLC35F2 RPSAP52 SIPA1L3 PHLDA1 PLCB3 SLC35E4 RPS6KA4 AHRR CNIH3 SLC6A15 PSD3 CEP170 NT5E SF3B3 DNAAF5 ZNF697 FJX1 ETV1 IL13RA2
CDCP1 RFX8 SLC26A1 GPR68 HPDL NAGS H4C2 PDIA4 QSOX2 ITPR3 NSUN2 NACC1 CDCA4 TUBB3 GCN1 FANCB CEP72 ITGB3 EIF3B VARS1 IRS1 TRIO MYBBP1A UHRF1 LMNB2
STEAP3 SACS ADAMTS6 DCBLD2 FOSL1 ITGA2 TMEM158 NIBAN2 STX1A POLE2 RPTOR CENPB GPR39 CAPN15 PPAT ABCF2 XXBAC-BPG246D15.9 CDC25A BRCA2 IFNE TTLL12 CLDN11 NTSR1 CIT STC1
FAM180A EIF5A H2AC15 H2AC8 STEAP1B HMGA1 POLR3A AC009237.8 USP22 NOC2L MEX3D PLEC SACK1G COL13A1 CAD ETV4 ALKBH5 PRKDC TPBG CTD-2375G15.1 SH2B3 UCK2 POLD1 CAMK1G DDX31
BOP1 PDCD11 HAS2 STIL KNL1 DHX37 ZNF324B KDM1A NOL6 WDR4 KIAA1549L ADAMTSL1 H3C3 NCS1 SYNJ2 TTI1 FLII AARS2 IPO4 H4C3 H2BC5 H2BC11 UGGT1 CIP2A H3C11
H2BC4 PLEKHG4 H2AC21 XRN2 THOP1 ATAD3A ADAMTS14 MYO1B TMEM185B CALR INSYN2B ULBP3 MCTS2 PANX1 RGMB BRIP1 CA12 KIF18A NAT10 TEDC2 SURF4 UAP1L1 BICD2 RP11-541M12.3 HK1
XYLT1 H3C1 CABIN1 UBE2S CTBP2P8 AGPAT5 POP1 PGAM1P7 BMAL2 H1-1 UTP20 CARNMT1 H2AC11 SND1 ABCC4 H2AC16 SDC1 RP11-420B22.2 MSANTD3 CANT1 AXL E2F7 TARS1 IPO7 ANKRD33
FRMD5 PCDHGC5 GNA11 SLC7A14 NCR3LG1 MRGBP HELZ2 TICAM2 LRRC59 SLC9A7 PAICS HOXC5 AP3D1 CDCA2 EMC1 FER1L6 DHX34 TOMM34 PLXNA1 SLC9A5 NUP205 RUVBL2 POLR1B ZDHHC5 FOXL1
DNMT3B NEK10 TRIP13 ITGA5 GPSM1 ASPM RBM10 TIGD5 ACTL10 H2AC6 ERCC6L CTDP1 H2AC4 PRXL2B TBL3 CCT2 NF2 MTCL1 INCENP DBF4 POLQ PFKP GMEB2 POLR1A GNB1L
NEIL3 KY WDHD1 H2AC7 NUP58 SKA3 H2BC14 ZBED4 HASPIN H1-5 H3C2 PCDHGA11 TICRR FBXL19 SEPTIN9 ORC1 ZNF526 BARD1 DNMT1 H2BC10 ESPL1 ZSCAN23 SEMA7A GAPDH JADE2
SMAD6 SBF1 PLEKHN1 ZNF8-ERVK3-1 SLC52A2 RANGAP1 RRP1B H4C4 MAD2L1 SH2D5 CCIN H4C11 INTS1 IL12A RNF40 ZNF687 H2BC13 URB1 H4C6 GATAD2A H4C1 FRMD6 INTS13 NSFP1 H2AC17
XPO5 CACTIN CEND1 PPAN VPS18 CRKL HOMER3 HMGXB3 H2AC12 GTF3C1 GART FOXQ1 SSR3 EME1 H2AC20 TSR1 PHRF1 TMEM132B FSCN1 UBE2O CCNF TTK MEAK7 SEC14L2 PYCR3
